# cellular response to hydroperoxide

Organism: Gallus gallus
Source: Gene Ontology annotations
Aspect: biological process
Evidence codes: IEA electronic annotation

Any process that results in a change in state or activity of a cell (in terms of movement, secretion, enzyme production, gene expression, etc.) as a result of a hydroperoxide stimulus. Hydroperoxides are monosubstitution products of hydrogen peroxide, HOOH.

Genes annotated directly (3):
- PRKD1 (protein kinase D1): involved in, IEA
- CD36 (CD36 molecule): involved in, IEA
- DAPK1 (death-associated protein kinase 1): involved in, IEA

Further genes annotated to more specific terms (1):
MGST1

Identifier: GO:0071447
Parent terms: is a response to hydroperoxide; is a cellular response to oxidative stress; is a cellular response to oxygen-containing compound
Child terms with annotated genes: cellular response to lipid hydroperoxide (1)
